lymphocyte proliferation
Canis lupus familiaris, Gene Ontology annotations

The expansion of a lymphocyte population by cell division.

Identifier: GO:0046651
Parent terms: is a mononuclear cell proliferation; is a lymphocyte activation
Child terms with annotated genes: natural killer cell proliferation (1); T cell proliferation (8); B cell proliferation (11)
Aspect: biological process
Evidence codes: IEA electronic annotation

Genes annotated directly (2):
- CD70 (CD70 molecule): involved in, IEA
- HELLS (helicase, lymphoid specific): involved in, IEA

Further genes annotated to more specific terms (16):
CD180 CD19 CD40LG CD79A CTPS1 EBI3 GAPT GJA1 ICAM3 LMBR1L NFKBIZ PTPRC RASGRP1 SLAMF1 TNFSF18 VAV1
